Organism: Homo sapiens
Source: miEAA, NPInter mature

microRNAs (1):
hsa-miR-361-3p

microRNA set: NONHSAG004390
